GO term: apoptotic signaling pathway
Species: Rattus norvegicus
Database: Gene Ontology annotations
Description: The series of molecular signals which triggers the apoptotic death of a cell. The pathway starts with reception of a signal, and ends when the execution phase of apoptosis is triggered.
Identifier: GO:0097190
Synonyms: apoptotic signalling pathway; induction of apoptosis by extracellular signals
Parent terms: is a signal transduction; part of apoptotic process
Child terms with annotated genes: release of cytochrome c from mitochondria (25); granzyme-mediated apoptotic signaling pathway (1); hormone-mediated apoptotic signaling pathway (3); extrinsic apoptotic signaling pathway (101); intrinsic apoptotic signaling pathway (162); apoptosome assembly (2); mitochondrial outer membrane permeabilization (8)
Aspect: biological process
Evidence codes: IBA biological aspect of ancestor; IDA direct assay; IEA electronic annotation; IMP mutant phenotype; ISO sequence orthology; ISS sequence or structural similarity

Genes annotated directly (19):
- Sgpl1 (sphingosine-1-phosphate lyase 1): involved in, ISS; ISO
- Bax (BCL2 associated X, apoptosis regulator): acts upstream of or within, ISO | involved in, ISS; ISO
- Dap (death-associated protein): involved in, IBA; IEA; ISO
- Dido1 (death inducer-obliterator 1): acts upstream of or within, ISO | involved in, IEA
- Pawr (pro-apoptotic WT1 regulator): acts upstream of or within, ISO | involved in, IBA
- Dapl1 (death associated protein-like 1): involved in, IBA
- Fas (Fas cell surface death receptor): acts upstream of or within, ISO | involved in, IMP PMID:16953119
- Faslg (Fas ligand): acts upstream of or within, ISO | involved in, IEA; ISO
- Anxa6 (annexin A6): involved in, IBA; ISO
- Daxx (death-domain associated protein): acts upstream of or within, ISO | involved in, IBA
- Acvr1c (activin A receptor type 1C): involved in, IMP PMID:15107418; ISO
- Pde3a (phosphodiesterase 3A): involved in, ISS; IEA; ISO
- Casp8 (caspase 8): acts upstream of or within, ISO | involved in, IEA; ISO
- Tm2d1 (TM2 domain containing 1): acts upstream of or within, ISO | involved in, IBA
- Vdr (vitamin D receptor): involved in, IDA PMID:9579411
- P2rx7 (purinergic receptor P2X 7): involved in, IDA PMID:12857854
- Tfpt (TCF3 fusion partner): involved in, IBA; ISO
- Shh (sonic hedgehog signaling molecule): involved in, ISS; ISO
- Tp53 (tumor protein p53): involved in, IMP PMID:17998337; IEA

Genes annotated directly: involved in, IEA (6):
- Mllt11 (MLLT11, transcription factor 7 cofactor)
- Jak2 (Janus kinase 2)
- Casp8ap2 (caspase 8 associated protein 2)
- AABR07054614.1
- Apaf1 (apoptotic peptidase activating factor 1)
- Casp7 (caspase 7)

Genes annotated directly: involved in, IEA; ISO (7):
- Bcl10 (BCL10, immune signaling adaptor)
- Card9 (caspase recruitment domain family, member 9)
- Pycard (PYD and CARD domain containing)
- Fadd (Fas associated via death domain)
- Nodal (nodal growth differentiation factor)
- Dapk1 (death associated protein kinase 1)
- Smad3 (SMAD family member 3)

Genes annotated directly: involved in, ISO (16):
Hip1, Cav1, P2rx4, Bbc3, Bak1, Cradd, Diablol1, Cdkn2a, Syk, Moap1, Map3k5, Slfn4, Clec7a, Diablo, Ptgis, Ppard

Genes annotated directly: acts upstream of or within, ISO (13):
- Bad (BCL2-associated agonist of cell death)
- Bbln (bublin coiled coil protein)
- Casp2 (caspase 2)
- Cd24 (CD24 molecule)
- Cd28 (Cd28 molecule)
- Cd3e (CD3 epsilon subunit of T-cell receptor complex)
- Cd5 (Cd5 molecule)
- Dapk3 (death-associated protein kinase 3)
- Pidd1 (p53-induced death domain protein 1)
- Spn (sialophorin)
- Ticam1 (TIR domain containing adaptor molecule 1)
- Tnf (tumor necrosis factor)
- Umod (uromodulin)

Further genes annotated to more specific terms (225):
AABR07005775.1, Acvr1b, Aen, Aifm1, Aldh2, Arl6ip5, Atad5, Atf2, Atf4, Atm, Atp2a1, Atp2a3, Atp7a, Bag3, Bag6, Bcl2, Bcl2a1, Bcl2l1, Bcl2l10, Bcl2l11, Bcl2l2, Bcl3, Bex3, Bid, Bloc1s2,
Bnip3, Bok, Brca1, Brca2, Brsk2, Casp12, Casp3, Casp4, Casp6, Casp9, Cck, Cd27, Cd70, Cdip1, Cdkn1a, Cebpb, Cflar, Chac1, Chek2, Clu, Coa8, Crh, Crip1, Cuedc2, Cyp1b1,
Dab2ip, Ddit3, Ddit4, Ddx3x, Ddx47, Ddx5, Dedd, Dedd2, Dele1, Dnajc10, Dyrk2, E2f1, E2f2, Eda2r, Ei24, Eif2ak3, Ep300, Epha2, Erbb3, Ercc2, Ercc6, Ern1, Ern2, Ero1a, Esr2,
Eya2, Fgf10, Fgfr2, Fgfr3, Fhit, Fnip2, Foxo3, G0s2, Gabarap, Ggct, Gpx1, Gsk3a, Gsk3b, Gskip, Hic1, Hint1, Hip1r, Hipk1, Hipk2, Hmox1, Hras, Htra2, Ier3, Ifi27, Ifng,
Igf1, Ikbke, Il12a, Il18, Il1a, Il1b, Il2, Il3, Il33, Il4, Inhba, Ins2, Itgav, Itm2b, Itpr1, Jmy, Jun, Kcnq2, Kcnq3, Kitlg, Krt18, Krt8, Laptm5, Lcn2, Lgals12,
Mael, Map2k4, Mapk9, Mapt, Mbd4, Mcl1, Melk, Mettl21c, Mknk1, Mknk2, Mlh1, Msh2, Msh6, Mybbp1a, Myc, Nbn, Ndufa13, Nf1, Nfatc4, Nfkbiz, Ngf, Ngfr, Nlrp1a, Nlrp1b, Nol3,
Parp2, Pcbp4, Pdcd10, Pdk1, Pdk2, Pdpk1, Perp, Phlda3, Pik3r1, Plscr1, Pmaip1, Pml, Polb, Pou4f1, Pou4f2, Ppp1r13b, Ppp2r5c, Prkca, Prkdc, Prnp, Qrich1, Raf1, Rhot1, Rhot2, Ripk1,
Rnf135, Rnf186, Rnf41, Rnf7, Rock2, Rps27l, Rrp8, Scn2a, Selenok, Sfn, Sgpp1, Shisa5, Sirt1, Siva1, Smad4, Snw1, Sod2, Spi1, Stk11, Stk24, Stk25, Tgfb1, Tgfb2, Timm50, Tmbim6,
Tmem109, Tmem117, Tnfrsf10b, Tnfrsf12a, Tnfrsf1a, Tnfrsf1b, Tnfsf10, Tnfsf12, Topors, Tp53bp2, Tp63, Tp73, Tradd, Trib3, Uaca, Ube4b, Usp28, Vdac2, Wwox, Xbp1, Xpa, Zdhhc3, Zfp110, Zfp385b, Zfp622
